Relations of Homo sapiens NDUFV1 in curated interaction databases, through Pathway Commons

NDUFV1 interacts with ABCD3 (BioGRID) [PMID 22939629]; ACAD9 (BioGRID) [PMID 32877691]; ACTB (BioGRID) [PMID 31536960]; ADRB2 (BioGRID) [PMID 23798571]; AIFM1 (IntAct/BioGRID) [PMID 29568061]; AKR1C3 (BioGRID) [PMID 35831314]; ANKRD34C (BioGRID) [PMID 31536960]; ANXA11 (BioGRID) [PMID 26344197]; APOE (BioGRID) [PMID 31536960]; APP (BioGRID) [PMID 31536960]; ARFGAP3 (IntAct) [PMID 32814053]; ARMCX3 (BioGRID) [PMID 31536960]; ASPH (BioGRID) [PMID 31536960]; ASXL2 (BioGRID) [PMID 36180891]; ASXL3 (BioGRID) [PMID 36180891]; ATP1A1 (BioGRID) [PMID 26344197]; ATP1B1 (BioGRID) [PMID 26344197]; ATP2A2 (BioGRID) [PMID 31536960]; ATP5F1B (BioGRID) [PMID 31536960]; ATP5F1C (BioGRID) [PMID 31536960]; ATP5PB (BioGRID) [PMID 26344197]; ATP6V0D1 (BioGRID) [PMID 26344197]; ATP6V1A (BioGRID) [PMID 31536960]; ATP6V1B2 (BioGRID) [PMID 31536960]; AUH (BioGRID) [PMID 32877691].
NDUFV1 interacts with AURKAIP1 (IntAct/BioGRID) [PMID 29568061]; BCKDHA (BioGRID) [PMID 31536960]; BCKDHB (BioGRID) [PMID 31536960]; BIRC3 (BioGRID) [PMID 30948266]; BTRC (IntAct) [PMID 32814053]; C15orf48 (BioGRID) [PMID 27499296]; C1QBP (BioGRID) [PMID 32877691]; C8orf82 (BioGRID) [PMID 32877691]; C9orf78 (BioGRID) [PMID 35241646]; CANX (BioGRID) [PMID 31536960]; CAVIN1 (BioGRID) [PMID 31536960]; CCDC90B (BioGRID) [PMID 32877691]; CDC42 (BioGRID) [PMID 31871319]; CFTR (IntAct) [PMID 36012204]; CHCHD1 (BioGRID) [PMID 32877691]; CLPP (BioGRID) [PMID 32628020]; COA3 (BioGRID) [PMID 23362268, 31536960]; COMT (BioGRID) [PMID 31536960]; COPS2 (IntAct) [PMID 32814053]; COPS5 (IntAct/BioGRID) [PMID 21145461]; COQ2 (BioGRID) [PMID 27499296]; CORO1C (BioGRID) [PMID 31536960]; COX14 (IntAct/BioGRID) [PMID 29568061]; COX15 (BioGRID) [PMID 32877691]; COX4I1 (BioGRID) [PMID 31536960, 34079125].
NDUFV1 interacts with COX5A (BioGRID) [PMID 26344197, 31536960]; COX6B1 (BioGRID) [PMID 27499296]; COX7A2 (BioGRID) [PMID 31536960]; COX7A2L (BioGRID) [PMID 31536960]; COX7C (BioGRID) [PMID 31536960]; CPT1A (BioGRID) [PMID 22939629, 31536960]; CRYZ (BioGRID) [PMID 32877691]; CS (BioGRID) [PMID 32877691]; CTNNB1 (BioGRID) [PMID 31536960]; CYC1 (BioGRID) [PMID 31536960]; CYSRT1 (IntAct) [PMID 32296183]; DDX28 (BioGRID) [PMID 32877691]; DHX30 (BioGRID) [PMID 32877691]; DISC1 (IntAct) [PMID 31413325]; DNAJA3 (BioGRID) [PMID 33957083]; DNAJB11 (BioGRID) [PMID 22939629]; DNAJC15 (BioGRID) [PMID 33957083]; DNAJC19 (BioGRID) [PMID 33957083]; DNAJC28 (BioGRID) [PMID 33957083]; DNAJC30 (BioGRID) [PMID 33961781]; DNAJC4 (BioGRID) [PMID 33957083]; DRD2 (IntAct/BioGRID) [PMID 28298427]; E2F4 (BioGRID) [PMID 35253629]; EEF2 (BioGRID) [PMID 26344197]; EMC1 (BioGRID) [PMID 27342126].
NDUFV1 interacts with EMC2 (BioGRID) [PMID 31536960]; EMC4 (BioGRID) [PMID 31536960]; EMC8 (BioGRID) [PMID 31536960]; ERGIC1 (BioGRID) [PMID 22939629]; ESR1 (IntAct/BioGRID) [PMID 31527615]; ESR2 (BioGRID) [PMID 29509190]; EWSR1 (IntAct/BioGRID/HPRD) [PMID 16189514]; EXD2 (BioGRID) [PMID 32877691]; FAM9A (IntAct) [PMID 32814053]; FASTKD2 (BioGRID) [PMID 32877691]; FASTKD3 (BioGRID) [PMID 32877691]; FASTKD5 (BioGRID) [PMID 32877691]; FBXO25 (IntAct) [PMID 32814053]; FBXO42 (IntAct) [PMID 32814053]; FH (BioGRID) [PMID 26344197]; FHIP1B (IntAct) [PMID 34882091]; FHIP2B (IntAct) [PMID 34882091]; FMC1 (BioGRID) [PMID 27499296]; FOXQ1 (IntAct/BioGRID) [PMID 25609649]; GATD3 (BioGRID) [PMID 32877691]; GFM1 (BioGRID) [PMID 32877691]; GFM2 (BioGRID) [PMID 32877691]; GOLT1B (IntAct/BioGRID) [PMID 26496610]; GOT2 (BioGRID) [PMID 35831314]; GRSF1 (BioGRID) [PMID 29395067, 32877691].
NDUFV1 interacts with HADHA (BioGRID) [PMID 31536960]; HADHB (BioGRID) [PMID 31536960]; HINT2 (BioGRID) [PMID 32877691]; HK1 (BioGRID) [PMID 31536960]; HMOX2 (BioGRID) [PMID 31536960]; HNF4A (BIND) [PMID 14988562]; HNRNPR (BioGRID) [PMID 22939629]; HSCB (IntAct/BioGRID) [PMID 28380382, 33957083]; HSP90B1 (BioGRID) [PMID 31536960]; HSPA1L (BioGRID) [PMID 22939629]; HSPA9 (BioGRID) [PMID 33957083]; HSPD1 (IntAct/BioGRID) [PMID 29568061]; HTRA2 (BioGRID) [PMID 22939629]; HTT (IntAct) [PMID 17500595]; IGF2R (BioGRID) [PMID 35831314]; ILF3 (BioGRID) [PMID 22939629]; IMMP1L (IntAct/BioGRID) [PMID 31617661]; IMMP2L (IntAct/BioGRID) [PMID 31617661]; IMMT (BioGRID) [PMID 31536960]; INS (BioGRID) [PMID 32457219]; KAT5 (IntAct) [PMID 32814053]; KAT6A (BioGRID) [PMID 36180891]; LACTB (BioGRID) [PMID 31536960]; LAMTOR2 (BioGRID) [PMID 31536960]; LMBR1L (BioGRID) [PMID 31073040].
NDUFV1 interacts with LMO3 (IntAct) [PMID 32814053]; LONP1 (BioGRID) [PMID 31536960, 32877691]; LRPPRC (BioGRID) [PMID 31536960, 32877691]; LRRC59 (BioGRID) [PMID 31536960]; LRRK2 (IntAct) [PMID 31046837]; MAPT (IntAct) [PMID 32812023]; MAX (BIND) [PMID 12808131]; MCU (BioGRID) [PMID 32877691]; MCUB (BioGRID) [PMID 32877691]; MCUR1 (BioGRID) [PMID 32877691]; MDH2 (BioGRID) [PMID 32877691]; METTL15 (BioGRID) [PMID 32877691]; METTL17 (BioGRID) [PMID 32877691]; MGST3 (IntAct/BioGRID) [PMID 29568061, 31536960]; MIF (BioGRID) [PMID 35831314]; MNDA (IntAct) [PMID 32814053]; MPST (BioGRID) [PMID 22939629]; MRM1 (BioGRID) [PMID 29568061]; MRPL11 (BioGRID) [PMID 32877691]; MRPL45 (BioGRID) [PMID 26344197]; MRPL58 (IntAct/BioGRID) [PMID 20186120, 32877691]; MRPS12 (BioGRID) [PMID 32877691]; MRPS26 (BioGRID) [PMID 32877691]; MRRF (BioGRID) [PMID 32877691]; MT-CO2 (BioGRID) [PMID 31536960].
NDUFV1 interacts with MT-ND1 (IntAct/BioGRID) [PMID 19688755, 24344204]; MT-ND4 (IntAct) [PMID 19688755]; MT-ND5 (IntAct/BioGRID) [PMID 24344204]; MTCH1 (BioGRID) [PMID 26344197]; MTCH2 (BioGRID) [PMID 31536960]; MTERF3 (BioGRID) [PMID 32877691]; MTFMT (BioGRID) [PMID 32877691]; MTG1 (BioGRID) [PMID 32877691]; MTG2 (BioGRID) [PMID 32877691]; MTIF2 (BioGRID) [PMID 32877691]; MTIF3 (BioGRID) [PMID 32877691]; MTNAP1 (BioGRID) [PMID 32877691]; MTRES1 (BioGRID) [PMID 27499296, 32877691]; MTRF1 (BioGRID) [PMID 32877691]; MTRF1L (BioGRID) [PMID 32877691]; MTRFR (BioGRID) [PMID 32877691]; MTX1 (BioGRID) [PMID 31536960]; MYC (BIND) [PMID 12808131]; MYDGF (BioGRID) [PMID 35831314]; MYL12A (BioGRID) [PMID 31536960]; NDUFA1 (BioGRID) [PMID 33961781]; NDUFA10 (IntAct/BioGRID) [PMID 19688755, 26344197]; NDUFA11 (IntAct/BioGRID) [PMID 19688755, 24344204]; NDUFA12 (IntAct/BioGRID) [PMID 19688755, 24344204]; NDUFA13 (IntAct/BioGRID) [PMID 19688755, 24344204, 33961781].
NDUFV1 interacts with NDUFA2 (IntAct/BioGRID) [PMID 19688755, 24344204, 26344197, 35831314]; NDUFA4 (IntAct/BioGRID) [PMID 19688755, 27499296]; NDUFA5 (IntAct) [PMID 19688755]; NDUFA6 (IntAct/BioGRID) [PMID 12611891, 19688755, 31536960]; NDUFA7 (IntAct/BioGRID) [PMID 19688755, 33961781]; NDUFA8 (IntAct/BioGRID) [PMID 19688755, 26186194, 28514442, 31536960, 33961781]; NDUFA9 (IntAct/BioGRID) [PMID 19688755, 22939629, 24344204, 31536960, 33961781]; NDUFB10 (IntAct/BioGRID) [PMID 19688755, 22939629]; NDUFB11 (IntAct/BioGRID) [PMID 19688755, 28514442, 33961781]; NDUFB3 (IntAct/BioGRID) [PMID 19688755, 33961781]; NDUFB4 (IntAct/BioGRID) [PMID 24344204]; NDUFB5 (IntAct) [PMID 19688755]; NDUFB6 (BioGRID) [PMID 22939629]; NDUFB7 (IntAct/BioGRID) [PMID 19688755, 33961781]; NDUFB8 (IntAct/BioGRID) [PMID 19688755, 26344197]; NDUFB9 (IntAct/BioGRID) [PMID 19688755, 31536960]; NDUFC2 (IntAct/BioGRID) [PMID 19688755, 33961781]; NDUFS1 (IntAct/BioGRID) [PMID 19688755, 22939629, 24344204, 26344197, 31536960]; NDUFS2 (IntAct/BioGRID) [PMID 19688755, 22939629, 24344204, 26344197, 31536960]; NDUFS3 (IntAct/BioGRID) [PMID 19688755, 22939629, 24344204, 26186194, 27499296, 28514442 and 2 more]; NDUFS4 (IntAct/BioGRID) [PMID 19688755, 24344204, 26344197]; NDUFS5 (IntAct/BioGRID) [PMID 19688755, 24344204, 31536960, 33961781]; NDUFS6 (IntAct/BioGRID) [PMID 19688755, 24344204, 28514442, 33961781, 35831314]; NDUFS7 (IntAct/BioGRID) [PMID 19688755, 22939629, 28514442, 31536960, 33961781]; NDUFS8 (IntAct/BioGRID) [PMID 19688755, 22939629, 24344204, 31536960].
NDUFV1 interacts with NDUFV2 (IntAct/BioGRID) [PMID 19688755, 22939629, 24344204, 26344197, 33961781, 35831314]; NDUFV3 (IntAct/BioGRID) [PMID 19688755, 24344204, 30021884, 33961781]; NGRN (BioGRID) [PMID 32877691]; NHERF2 (BioGRID) [PMID 26344197]; NIPSNAP1 (BioGRID) [PMID 31536960]; NNT (BioGRID) [PMID 31536960]; NOTCH2 (BioGRID) [PMID 22939629]; NPHP1 (IntAct/BioGRID) [PMID 26638075]; OCIAD1 (BioGRID) [PMID 27499296]; OGDH (BioGRID) [PMID 31536960]; OGT (BioGRID) [PMID 32994395]; OPTN (IntAct/BioGRID) [PMID 32814053, 33545068]; OTC (BioGRID) [PMID 32877691]; OXCT1 (IntAct/BioGRID) [PMID 24344204]; P4HA1 (BioGRID) [PMID 31536960]; P4HB (BioGRID) [PMID 31536960]; PAICS (BioGRID) [PMID 22939629]; PAK5 (BioGRID) [PMID 27499296]; PALLD (BioGRID) [PMID 22939629]; PARL (IntAct/BioGRID) [PMID 31617661]; PCCB (BioGRID) [PMID 31536960]; PDE2A (BioGRID) [PMID 33087821]; PDHA1 (BioGRID) [PMID 26344197, 31536960]; PDHB (BioGRID) [PMID 31536960]; PDK1 (IntAct/BioGRID) [PMID 29568061].
NDUFV1 interacts with PEDS1 (BioGRID) [PMID 22939629]; PGM2 (BioGRID) [PMID 35831314]; PHB1 (BioGRID) [PMID 31536960]; PHB2 (BioGRID) [PMID 26344197, 31536960]; PLEKHA4 (BioGRID) [PMID 31091453]; PMPCA (BioGRID) [PMID 32877691]; PMPCB (BioGRID) [PMID 32877691]; PNP (BioGRID) [PMID 22939629]; PON2 (BioGRID) [PMID 31536960]; POR (BioGRID) [PMID 26344197, 31536960]; PRKCA (IntAct) [PMID 32814053]; PRKN (BioGRID) [PMID 35256949, 35509820]; PSMA3 (IntAct) [PMID 32814053]; PSMB1 (IntAct) [PMID 32814053]; PSMD5 (IntAct) [PMID 32814053]; PSMD7 (BioGRID) [PMID 26344197]; RAB5IF (BioGRID) [PMID 31536960]; RAC2 (BioGRID) [PMID 31871319]; RBBP6 (IntAct) [PMID 32814053]; RCC1L (BioGRID) [PMID 33961781]; RCN2 (BioGRID) [PMID 31536960]; RHOA (BioGRID) [PMID 31871319]; RHOD (BioGRID) [PMID 31871319]; RHOG (BioGRID) [PMID 31871319]; RMND1 (BioGRID) [PMID 32877691].
NDUFV1 interacts with RMND5A (IntAct) [PMID 32814053]; RNASET2 (BioGRID) [PMID 22939629]; RNF146 (IntAct) [PMID 32814053]; RPUSD3 (BioGRID) [PMID 32877691]; RPUSD4 (BioGRID) [PMID 32877691]; RRM1 (BioGRID) [PMID 22939629]; SCCPDH (BioGRID) [PMID 31536960]; SDHA (BioGRID) [PMID 22939629, 26344197]; SDHB (BioGRID) [PMID 26344197]; SETDB1 (IntAct) [PMID 32814053]; SFXN1 (IntAct/BioGRID) [PMID 29568061]; SIRT4 (IntAct) [PMID 25525879]; SLC25A12 (BioGRID) [PMID 32877691]; SLC25A13 (BioGRID) [PMID 31536960]; SLC25A51 (BioGRID) [PMID 32877691]; SLIRP (BioGRID) [PMID 32877691]; SMAD4 (BioGRID) [PMID 31932471]; SMU1 (IntAct) [PMID 32814053]; SPAG8 (IntAct) [PMID 32814053]; SSBP1 (BioGRID) [PMID 32877691]; STMN1 (BioGRID) [PMID 22939629]; STXBP1 (BioGRID) [PMID 26344197]; SURF1 (BioGRID) [PMID 32877691]; TACO1 (BioGRID) [PMID 32877691]; TBC1D22A (IntAct) [PMID 32814053].
NDUFV1 interacts with TBRG4 (BioGRID) [PMID 32877691]; TCOF1 (BioGRID) [PMID 22939629]; TEFM (BioGRID) [PMID 32877691]; TFAM (BioGRID) [PMID 32877691]; TIGAR (BioGRID) [PMID 35831314]; TIMM29 (BioGRID) [PMID 32877691]; TIMM9 (BioGRID) [PMID 22939629]; TIMMDC1 (IntAct/BioGRID) [PMID 24344204]; TMEM70 (BioGRID) [PMID 32877691]; TOMM22 (BioGRID) [PMID 31536960]; TOMM40 (BioGRID) [PMID 26344197, 31536960]; TOMM5 (BioGRID) [PMID 31536960]; TOR1AIP1 (BioGRID) [PMID 22939629]; TPI1 (BioGRID) [PMID 26344197]; TPP1 (BioGRID) [PMID 31536960]; TRIM25 (BioGRID) [PMID 29117863]; TRIM67 (BioGRID) [PMID 36215168]; TRMT61B (IntAct/BioGRID) [PMID 29568061]; TRUB2 (BioGRID) [PMID 32877691]; TSFM (BioGRID) [PMID 32877691]; TUFM (BioGRID) [PMID 31536960, 32877691]; UGT2B7 (IntAct) [PMID 24366439]; UQCRB (BioGRID) [PMID 26344197]; UQCRC1 (BioGRID) [PMID 31536960]; UQCRC2 (BioGRID) [PMID 31536960].
NDUFV1 interacts with UQCRFS1 (BioGRID) [PMID 26344197]; UQCRH (BioGRID) [PMID 31536960]; UQCRQ (BioGRID) [PMID 31536960]; USP25 (IntAct) [PMID 32814053]; VAPA (IntAct/BioGRID) [PMID 26496610]; VCP (BioGRID) [PMID 31536960]; VDAC1 (IntAct/BioGRID) [PMID 29128334, 31536960]; VDAC2 (IntAct/BioGRID) [PMID 26344197, 31536960, 32814053]; VDAC3 (BioGRID) [PMID 31536960]; VPS29 (BioGRID) [PMID 22939629]; VWA8 (BioGRID) [PMID 32877691]; WDR5 (BioGRID) [PMID 33022573]; YWHAG (IntAct) [PMID 32814053]; ZFYVE1 (BioGRID) [PMID 33499712]; ZNF782 (BioGRID) [PMID 31536960]; ZRANB1 (BioGRID) [PMID 35944360].
NDUFV1 is affected by FAD (IntAct) [PMID 14681455, 16756485, 16828051, 24344204, 30030361]; FMN(3-) (IntAct) [PMID 14681455, 16756485, 16828051, 24344204, 30030361]; Fe2S2 iron-sulfur cluster (IntAct) [PMID 14681455, 16756485, 16828051, 24344204, 30030361]; Fe4S4 iron-sulfur cluster (IntAct) [PMID 14681455, 16756485, 16828051, 24344204, 30030361]; iron-sulfur cluster (IntAct) [PMID 14681455, 16756485, 16828051, 24344204, 30030361].
NDUFV1 is in a complex with MT-ND1 (IntAct/CORUM) [PMID 12611891, 14681455, 16756485, 16828051, 24344204, 30030361]; MT-ND2 (IntAct/CORUM) [PMID 12611891, 14681455, 16756485, 16828051, 24344204, 30030361]; MT-ND3 (IntAct/CORUM) [PMID 12611891, 14681455, 16756485, 16828051, 24344204, 30030361]; MT-ND4 (IntAct) [PMID 14681455, 16756485, 16828051, 24344204, 30030361]; MT-ND4L (IntAct/CORUM) [PMID 12611891, 14681455, 16756485, 16828051, 24344204, 30030361]; MT-ND5 (IntAct/CORUM) [PMID 12611891, 14681455, 16756485, 16828051, 24344204, 30030361]; MT-ND6 (IntAct/CORUM) [PMID 12611891, 14681455, 16756485, 16828051, 24344204, 30030361]; NDUFA1 (IntAct/CORUM) [PMID 12611891, 14681455, 16756485, 16828051, 24344204, 30030361]; NDUFA10 (IntAct/CORUM) [PMID 12611891, 14681455, 16756485, 16828051, 17438127, 24344204 and 1 more]; NDUFA11 (IntAct/CORUM) [PMID 12611891, 14681455, 15317750, 16756485, 16828051, 24344204 and 1 more]; NDUFA12 (IntAct/CORUM) [PMID 12611891, 14681455, 15317750, 16756485, 16828051, 24344204 and 1 more]; NDUFA13 (IntAct/CORUM) [PMID 12611891, 14681455, 15317750, 16756485, 16828051, 24344204 and 1 more]; NDUFA2 (IntAct/CORUM) [PMID 12611891, 14681455, 15317750, 16756485, 16828051, 24344204 and 1 more]; NDUFA3 (IntAct/CORUM) [PMID 12611891, 14681455, 16756485, 16828051, 24344204, 30030361]; NDUFA4 (CORUM) [PMID 12611891]; NDUFA5 (IntAct/CORUM) [PMID 12611891, 14681455, 15317750, 16756485, 16828051, 24344204 and 1 more]; NDUFA6 (IntAct/CORUM) [PMID 12611891, 14681455, 16756485, 16828051, 24344204, 30030361]; NDUFA7 (IntAct/CORUM) [PMID 12611891, 14681455, 15317750, 16756485, 16828051, 24344204 and 1 more]; NDUFA8 (IntAct/CORUM) [PMID 12611891, 14681455, 16756485, 16828051, 24344204, 30030361]; NDUFA9 (IntAct/CORUM) [PMID 12611891, 14681455, 16756485, 16828051, 17438127, 24344204 and 1 more]; NDUFAB1 (IntAct/CORUM) [PMID 12611891, 14681455, 16756485, 16828051, 24344204, 30030361]; NDUFB1 (IntAct/CORUM) [PMID 12611891, 14681455, 16756485, 16828051, 24344204, 30030361]; NDUFB10 (IntAct/CORUM) [PMID 12611891, 14681455, 16756485, 16828051, 24344204, 30030361]; NDUFB11 (IntAct/CORUM) [PMID 12611891, 14681455, 16756485, 16828051, 24344204, 30030361]; NDUFB2 (IntAct/CORUM) [PMID 12611891, 14681455, 16756485, 16828051, 24344204, 30030361].
NDUFV1 is in a complex with NDUFB3 (IntAct/CORUM) [PMID 12611891, 14681455, 16756485, 16828051, 24344204, 30030361]; NDUFB4 (IntAct/CORUM) [PMID 12611891, 14681455, 16756485, 16828051, 24344204, 30030361]; NDUFB5 (IntAct/CORUM) [PMID 12611891, 14681455, 16756485, 16828051, 24344204, 30030361]; NDUFB6 (IntAct/CORUM) [PMID 12611891, 14681455, 16756485, 16828051, 24344204, 30030361]; NDUFB7 (IntAct/CORUM) [PMID 12611891, 14681455, 16756485, 16828051, 24344204, 30030361]; NDUFB8 (IntAct/CORUM) [PMID 12611891, 14681455, 16756485, 16828051, 17438127, 24344204 and 1 more]; NDUFB9 (IntAct/CORUM) [PMID 12611891, 14681455, 16756485, 16828051, 24344204, 30030361]; NDUFC1 (IntAct/CORUM) [PMID 12611891, 14681455, 16756485, 16828051, 24344204, 30030361]; NDUFC2 (IntAct/CORUM) [PMID 12611891, 14681455, 16756485, 16828051, 24344204, 30030361]; NDUFS1 (IntAct/CORUM) [PMID 12611891, 14681455, 15317750, 16756485, 16828051, 17438127 and 2 more]; NDUFS2 (IntAct/CORUM) [PMID 12611891, 14681455, 15317750, 16756485, 16828051, 17438127 and 2 more]; NDUFS3 (IntAct/CORUM) [PMID 12611891, 14681455, 15317750, 16756485, 16828051, 24344204 and 1 more]; NDUFS4 (IntAct/CORUM) [PMID 12611891, 14681455, 15317750, 16756485, 16828051, 17438127 and 2 more]; NDUFS5 (IntAct/CORUM) [PMID 12611891, 14681455, 16756485, 16828051, 24344204, 30030361]; NDUFS6 (IntAct/CORUM) [PMID 12611891, 14681455, 15317750, 16756485, 16828051, 17438127 and 2 more]; NDUFS7 (IntAct/CORUM) [PMID 12611891, 14681455, 15317750, 16756485, 16828051, 17438127 and 2 more]; NDUFS8 (IntAct/CORUM) [PMID 12611891, 14681455, 15317750, 16756485, 16828051, 24344204 and 1 more]; NDUFV2 (IntAct/CORUM) [PMID 12611891, 14681455, 15317750, 16756485, 16828051, 17438127 and 2 more]; NDUFV3 (IntAct/CORUM) [PMID 12611891, 14681455, 15317750, 16756485, 16828051, 17438127 and 2 more].